glucose metabolic process (GO:0006006)
Caenorhabditis elegans, WormEnrichr library GO Biological Process AutoRIF Predicted zscore

Set type: genes predicted for the term from their co-expression with genes already linked to it

Genes (200):
ace-2, acer-1, acl-7, acy-3, adt-2, aex-1, akap-1, alh-3, alh-8, ampd-1, azin-1, B0303.11, bas-1, bcat-1, C23H3.2, C26B9.5, C27H5.2, C33E10.4, C34B4.2, C34F6.10, C44H9.5, C45G7.13, C49A9.6, camt-1, catp-7,
CC8.2, cept-1, cpna-1, crim-1, cyp-35A2, D1054.5, dapk-1, DH11.2, dhcr-24, dnj-13, drh-2, eat-6, egl-10, egl-4, elo-3, emb-8, erm-1, ets-4, exc-15, F09G2.1, F17H10.1, F19B2.5, F23B12.4, F26A3.4, F28C1.3,
F31F7.1, F32B5.6, F41C3.2, F46G10.2, F55H12.3, F56F10.1, F59E12.16, F59E12.6, faah-2, fard-1, fat-2, fat-4, frm-10, fshr-1, gcy-28, gdh-1, gei-1, glt-6, gon-1, gon-2, gpd-3, gpdh-3, gpx-2, H10D12.2, hif-1,
hir-1, hpd-1, hphd-1, hpo-34, hsp-110, ipgm-1, ipla-7, itr-1, itx-1, ivns-1, K02D10.1, K02F3.2, kcc-1, kcc-2, kdin-1, klf-1, klp-4, kola-5, lfe-2, lpin-1, mak-1, math-26, math-27, math-3, mca-3,
mef-2, metr-1, mfsc-1, mmaa-1, mml-1, mnk-1, mop-25.1, mrp-1, mrpl-50, mth-1, mth-2, mxl-3, myrf-1, ncr-1, ncx-2, ndnf-1, nhr-105, nhr-114, nhr-130, nhr-144, nhr-27, nhr-45, nhr-5, nhr-88, nkb-1,
npr-14, nrfl-1, ogdh-1, par-1, pck-2, pcp-1, pde-2, pde-4, pde-6, pek-1, pes-7, pgm-1, pgm-2, pgp-11, pgp-3, phkg-1, pkg-2, pmp-5, pmt-1, pod-2, prk-1, ptr-14, ptr-21, ptr-24, ptr-8,
pyc-1, R07E3.1, R11F4.1, rgs-4, rig-6, rskn-2, saeg-1, scav-1, scp-1, scpl-1, slc-5A12, sma-10, smp-2, spl-3, sptl-1, sptl-3, srdh-1, srr-4, strt-10, swt-3, T05C12.8, T12D8.9, T19D12.2, T21C9.6, T27F6.8,
tax-6, tbc-14, tdo-2, tent-5, tmem-135, tps-2, ttll-12, unc-23, unc-49, unk-1, vha-6, xbx-5, xdh-1, Y47G6A.5, Y54F10AM.8, Y57E12AL.3, Y70G10A.3, Y71G10AR.4, Y73B6BL.31, Y94H6A.10, ZC239.6, ZK1290.13, ZK470.2, zmp-4, ztf-17
